Gene set: abnormality of the hypothalamus-pituitary axis
Species: Homo sapiens
Database: Harmonizome dataset GWASdb SNP-Phenotype Associations
Description: Abnormality of the pituitary gland (also known as hypophysis), which is an endocrine gland that protrudes from the bottom of the hypothalamus at the base of the brain. The pituitary gland secretes the hormones ACTH, TSH, PRL, GH, endorphins, FSH, LH, oxytocin, and antidiuretic hormone. The secretion of hormones from the anterior pituitary is under the strict control of hypothalamic hormones, and the posterior pituitary is essentially an extension of the hypothalamus, so that hypothalamus and pituitary gland may be regarded as a functional unit. (Human Phenotype Ontology, HP_0000864)
Link: http://jjwanglab.org/gwasdb/gwasdb2/gwasdb2/go_trait/HP:0000864
Set type: phenotype
Association: gene-phenotype associations by manual GWAS curation
Measurement: genetic association by data aggregation from genome-wide association and other genetic association studies

Genes (24):
- CYP19A1 (cytochrome P450 family 19 subfamily A member 1)
- PDE8B (phosphodiesterase 8B)
- MPDU1 (mannose-P-dolichol utilization defect 1)
- SENP3 (SUMO specific peptidase 3)
- GYS1 (glycogen synthase 1)
- IL1R2 (interleukin 1 receptor type 2)
- SYNE3 (spectrin repeat containing nuclear envelope family member 3)
- GLDN (gliomedin)
- ADGB (androglobin)
- NR6A1 (nuclear receptor subfamily 6 group A member 1)
- MAST4 (microtubule associated serine/threonine kinase family member 4)
- TMEM196 (transmembrane protein 196)
- ARMC9 (armadillo repeat containing 9)
- HACE1 (HECT domain and ankyrin repeat containing E3 ubiquitin protein ligase 1)
- CUBN (cubilin)
- ZFPM1 (zinc finger protein, FOG family member 1)
- SLC2A5 (solute carrier family 2 member 5)
- CYP2R1 (cytochrome P450 family 2 subfamily R member 1)
- UGT1A10 (UDP glucuronosyltransferase family 1 member A10)
- HTR4 (5-hydroxytryptamine receptor 4)
- ARHGAP24 (Rho GTPase activating protein 24)
- CACNA2D1 (calcium voltage-gated channel auxiliary subunit alpha2delta 1)
- UPK1B (uroplakin 1B)
- AMPH (amphiphysin)
